Organism: Homo sapiens
Source: GenCC gene-disease validity submissions

Genes (1):
- TAB2 (TGF-beta activated kinase 1 (MAP3K7) binding protein 2): definitive (autosomal dominant, Ambry Genetics); moderate (autosomal dominant, Illumina) PMID:2970098 PMID:20493459; strong (autosomal dominant, Labcorp Genetics (formerly Invitae)) PMID:20493459 PMID:27452334; strong (autosomal dominant, Laboratory for Molecular Medicine); 3 more

Disease: congenital heart defects, multiple types, 2
Identifier: MONDO:0014000
